Gene list: neuronal cell body
Species: Homo sapiens
Database: Harmonizome dataset COMPARTMENTS Curated Protein Localization Evidence Scores
Description: The portion of a neuron that includes the nucleus, but excludes cell projections such as axons and dendrites. (Gene Ontology, GO_0043025)
Set type: cellular component
Association: protein-cellular component associations by integrating evidence from manual literature curation
Measurement: association by literature curation

Genes (322):
CTNND2, CPLX2, LRRK2, ATXN10, CREB3, TMEM100, EPHA5, PPP1CA, NDN, SNCAIP, SKOR1, CIB1, HCFC1, SLC6A3, SRR, STMN2, RAC3, SOD1, SNAP25, GRIN3A, RACK1, TGFB2, CDK5, GAL, HPN,
PI4K2A, EFHC1, CHRNA4, GRIN3B, ARHGEF7, FRMD7, APOE, CALB1, APOD, HDAC6, ZNF385A, RAB17, CHRNA3, ANG, ZPR1, CDC42, CDK5R1, ATP7A, NEURL1, NSMF, NRSN1, STRN, SIRT2, NCDN, DAB2IP,
SLC38A7, STRN3, CRHBP, PICALM, GPM6A, GRIK3, RAPGEF2, RAB5A, CRIPT, SMO, CAD, GRIA1, SPTBN4, PSEN1, PSEN2, COBL, DIXDC1, FZD3, CNTNAP2, KCNN1, LRP4, LRP6, ITPR3, VTI1A, PTK2B,
MAP1S, DVL1, CCR2, SHANK2, VTI1B, KCNN4, KCNN2, TH, KCNN3, CCL2, CACNA1B, PPP1R1B, CACNA1A, ACSL4, STAU1, NCF1C, PML, NCF1, BMPR2, CACNA1C, KCND1, CRMP1, KCNJ2, BGLAP, HTR3A,
CST3, TOP1, SHROOM2, CACNA1F, EFNA2, TMPRSS3, EIF5A, SNPH, GNAT1, MYO5A, ALCAM, NQO1, KCNIP1, KCNIP4, CIT, CRH, DDC, BMPR1A, KATNA1, BRINP3, BRS3, TMPRSS5, SLC1A4, GABRA5, NDUFS7,
SLC1A3, CADM2, TGFB3, VPS16, TIMP2, TGFB1, FKBP4, FABP7, PDE1B, VIP, PTPRK, CPNE5, CCK, MYO6, SLC12A5, TBX21, TANC1, NTRK2, NTRK1, NPFF, STAR, TNFRSF1B, MYH10, IAPP, CYP11A1,
UBXN1, ILK, PRKCZ, PRKCA, SNAP47, CALCA, PDE9A, CCNG1, KNDC1, CCR4, HTR5A, KATNB1, BTD, HOMER2, HOMER1, ASIC2, KCND3, PLXDC1, RTN4, TNK2, CNGA3, ADA, PPP1CB, S100B, ATP2B2,
UCN, SLC5A7, SORL1, GIP, NPM1, DNER, TACR3, SEZ6, PDE1A, KCNB1, ACVRL1, RGS10, PARD3, DRD2, DRD4, CRHR1, DAB1, MAPK1, KISS1, DENND1A, P2RX6, P2RX4, P2RX2, P2RX3, SIAH2,
SNCB, SNCG, MBP, ARG1, RBFOX3, FLNA, ULK1, KLHL1, GRK4, RESP18, ADORA1, KNCN, GCOM1, CNKSR2, PCP2, RARA, CAMK2D, INHA, TAC1, ENO2, SST, KLHL14, RIN1, KCNA1, ADCY10,
PCSK2, NDEL1, CNR2, PPT1, BOC, IGSF9B, PDE11A, SYT5, PHAX, SLC18A2, SEZ6L, KLHL17, EEF1A2, CHRNA7, MAP2, LRP8, ITGA8, SLC4A8, RRM1, EPHA4, EPHA7, TXN2, NRP1, GLUL, CTSV,
SCN1A, SOS1, PAM, ITGA1, CX3CR1, NUMA1, CNTN2, SDC2, CYP17A1, NRSN2, TSC2, CYGB, PSD2, PPP5C, PJVK, SNX18, SLC25A27, KIF1A, ASCL1, UCHL1, RHEB, EPHB2, PLK3, SMURF1, S100A5,
TPX2, IL6ST, MYO10, CPLX1, DPYSL2, DPYSL5, BEGAIN, ASS1, MAP2K4, MAP2K1, SCN8A, CHRNA10, CAMK2N1, ADAM21, AMFR, CANX, AGRP, CYBA, CYBB, CHRFAM7A, KCNC3, ERMN, HTR2A, AURKA, CABP1,
SPTBN2, NEUROG1, CCN3, PMM1, ARHGEF2, RAB8B, GRIK5, GRIK4, GRIK2, SLC8A3, DHODH, LAMP1, CHAT, KCNJ14, KCNJ11, SEZ6L2, GSK3B, PURA, PAFAH1B1, DLG3, RAB8A, PMM2
